Organism: Homo sapiens
Source: miEAA, miRPathDB Reactome mature

microRNAs (1):
hsa-miR-3619-3p

microRNA set: Nitric oxide stimulates guanylate cyclase
